BIOCARTA_MEF2D_PATHWAY
Mus musculus, MSigDB 2026.2.Mm, BioCarta pathways

Role of MEF2D in T-cell Apoptosis. Mef2 pathway.

Members (15):
- Hdac2 (histone deacetylase 2)
- Nfatc2 (nuclear factor of activated T cells, cytoplasmic, calcineurin dependent 2)
- Capns1 (calpain, small subunit 1)
- Prkca (protein kinase C, alpha)
- Cabin1 (calcineurin binding protein 1)
- Calm3 (calmodulin 3)
- Ppp3cc (protein phosphatase 3, catalytic subunit, gamma isoform)
- Calm1 (calmodulin 1)
- Ppp3ca (protein phosphatase 3, catalytic subunit, alpha isoform)
- Mef2d (myocyte enhancer factor 2D)
- Capn2 (calpain 2)
- Nfatc1 (nuclear factor of activated T cells, cytoplasmic, calcineurin dependent 1)
- Ppp3cb (protein phosphatase 3, catalytic subunit, beta isoform)
- Ep300 (E1A binding protein p300)
- Prkcb (protein kinase C, beta)
